Organism: Caenorhabditis elegans
Source: WormEnrichr library Anatomic Associations WormBase 2018
Set type: genes associated with an anatomical structure

Genes (23):
- unc-73 (CRAL-TRIO domain-containing protein;DH domain-containing protein;Rho guanine nucleotide exchange factor 26;Triple functional domain protein)
- toh-1 (Zinc metalloproteinase nas-26)
- clh-1 (CBS domain-containing protein)
- grl-28 (Ground-like domain-containing protein)
- inx-12 (Innexin-12)
- daf-6 (SSD domain-containing protein)
- rig-3 (Neuronal immunoglobulin domain-containing protein rig-3)
- hlh-29 (BHLH domain-containing protein)
- ced-7 (ABC transporter ced-7;ABC transporter domain-containing protein)
- unc-71 (Disintegrin and metalloproteinase domain-containing protein unc-71)
- nas-31 (Zinc metalloproteinase nas-31)
- pst-1 (Adenosine 3'-phospho 5'-phosphosulfate transporter 1)
- nsy-7 (Transcription factor nsy-7)
- acd-1 (DEgenerin Like)
- ant-1.4 (ADP/ATP translocase)
- spig-11 (DUF19 domain-containing protein)
- inx-13 (Innexin)
- ztf-16 (Zinc finger protein ztf-16)
- dpy-31 (Zinc metalloproteinase dpy-31)
- nas-11 (Zinc metalloproteinase nas-11)
- pps-1 (Sulfate adenylyltransferase)
- dab-1 (PID domain-containing protein)
- inx-5 (Innexin-5)

Gene set: AMshR(WBbt:0003933)
